# MBNL2 (muscleblind like splicing regulator 2)

Organism: Homo sapiens
Source: ChEA3, Enrichr query co-occurrence library
Content: the 300 genes that most often appear with the factor in gene lists submitted for enrichment analysis

Co-occurring genes (298):
NCOA3, PXDN, BHLHE40, MBNL1, EGR1, PRNP, AHNAK, KLF6, CTDSP2, ARID5B, FOS, CDKN1A, DDIT4, TXNIP, CD44, JUN, DUSP6, ANXA2, LPP, FNDC3B, DUSP12, SLC38A2, DST, PIK3R1, HOOK2,
SGK1, APP, DDR2, KLF9, ANXA1, TPM1, IL6ST, LRIG1, CLIC4, ITM2C, TGFBR2, DPYSL2, NR3C1, TRAF3, POLR1G, TIMP3, ATXN1, THBS1, EMP1, PDPK1, NDRG1, ZFP36L1, SERPINB8, HOOK1, EPAS1,
ADD3, DLEC1, ATP1B1, NRP1, SPARC, ATF3, FN1, CRIM1, TCF7L2, ID2, BTG1, RHOB, ZBTB20, RBMS1, VIM, GSN, MYOF, FLNB, CALD1, PHLDA1, NFIB, TIMP2, MYH9, NFIA, ALCAM,
BTG2, PRKCSH, HHAT, ACTN1, ITGB1, MEF2C, IER3, ABCA1, TNS3, TSC22D1, GADD45A, CCN2, FOSL2, BCL6, TRIM2, PALLD, HERPUD1, KLHL24, ARRDC3, CITED2, NEDD9, COL4A1, SYNE1, CAV1, CCN1,
ZEB2, VEGFA, B2M, PLPP3, ATP2B1, PLK2, SPTBN1, ERRFI1, ZFP36, CELF2, DAB2, CTSB, SMAD3, JMJD1C, RTN4, MTCH1, DNPEP, AURKB, PLPPR3, CPEB4, CD47, SEMA3C, GADD45B, PXMP2, CSRP1,
TNS1, MARCKS, IGFBP3, ENC1, FOXO3, ETS1, NEDD4L, ITGAV, SDC4, CD9, TEAD1, CCND1, TSC22D3, JUNB, ITPR1, CAPN2, VCL, ID3, IQGAP1, ZFHX3, FNDC3A, PICALM, CCND2, FTH1, ITGA6,
TGFBI, TRIB1, RUNX1, HSPA8, PLOD2, ZMIZ1, KLF4, FOXP1, EFNA2, CELSR1, CDK6, RORA, MAP1B, PRSS23, LGALS3, CAMK2D, PDLIM5, MLF2, FERMT2, CEMIP2, RND3, ANXA5, LAMC1, BNIP3L, ANXA3,
NFKBIA, EGFR, RGS2, IRS2, PJA2, HSPA5, PCDHB16, SERINC1, FBXO32, UTRN, GRB10, PBX1, PIGU, PPP3CA, IGFBP5, SERPINE2, S100A10, UBL3, SMIM29, YWHAZ, LMNA, HIVEP2, PITRM1, FSTL1, FOXO1,
INSIG1, COL4A2, GNPDA1, MACF1, NAV2, HSPB1, IGF1R, TACC1, PMEPA1, AKAP13, TINAGL1, MGLL, DUSP4, AKAP12, MYO10, BBX, SERPINE1, FHL2, SQSTM1, NEK7, IVNS1ABP, MYCBP2, ACTB, SMARCA2, NAMPT,
SLC2A1, ATP2B4, SLC7A11, DDAH1, ETS2, PDCD4, TGFBR3, ELL2, PTP4A3, NRIP1, RETREG1, SLC38A1, YPEL5, HMGCS1, STAT3, LRRFIP1, GABARAPL1, LIMA1, YPEL2, FAT1, PRKCA, LMO7, GNG12, MAP4K4, BMPR2,
ASPH, SOCS3, DNAJB4, CCNG2, CLU, LGALS1, RAB31, LAMP2, COLEC11, MTUS1, FILIP1L, ABLIM1, SH3PXD2A, S100A6, CFLAR, CEBPB, HTRA1, TUBA1A, RAPGEF2, MYADM, ROCK2, ATP2A2, GLUL, NFAT5, HSPH1,
SOX4, CHD9, ERBIN, ARL4C, SORBS2, PDE4D, SVIL, LIFR, CHD6, KLF3, PTPRK, ANK3, PRKACB, HIF1A, CADM1, SELENOP, EIF4A2, MALAT1, HSP90B1, SERPINH1, NCOA7, CNN3, OXR1
